bone remodeling
Homo sapiens, miEAA, miRPathDB GO Biological process mature

microRNAs (15):
hsa-miR-29b-1-5p, hsa-miR-125b-1-3p, hsa-miR-23b-3p, hsa-miR-3150a-3p, hsa-miR-135a-5p, hsa-miR-27a-5p, hsa-miR-146a-5p, hsa-miR-155-5p, hsa-miR-146b-5p, hsa-miR-200c-3p, hsa-miR-574-3p, hsa-miR-6763-5p, hsa-miR-200a-5p, hsa-miR-200a-3p, hsa-miR-203a-3p
